# FOXJ2 (forkhead box J2)

Organism: Homo sapiens
Source: ChEA3 tissue library, circulatory
Content: genes co-expressed with the factor in samples of this tissue

Co-expressed genes (300):
GPATCH8, BCL9L, SPRED2, SAMD4B, ANKRD11, VAPB, ARMH3, SIK3, SIMC1, SYVN1, CCDC9, MNT, TAB2, MTF1, EPS15L1, PDPK2P, MAP4, MCCC2, PDE4A, SLC41A1, EEIG1, MRTFA, SCAF4, CHAMP1, POM121C,
BCL9, GSE1, NCOA6, RPRD2, IKZF4, SLAIN2, AC141586.5, DENND2B, CRTC3, DYNLL2, GLIS2, RP11-1212A22.4, TMEM8B, NR1D1, TMEM131, TEAD1, SMG7, CUX1, RERE, BCORL1, UBQLN2, SKI, NPIPA1, SH3KBP1, MBP,
ABITRAM, AC138969.4, CCNK, PPP3R1, RABL2B, ZHX2, ADAMTSL5, ZNF275, TMEM268, BCL3, EP300, ZNF592, ZNF827, FAM231D, SERTAD2, PCDHGC3, FNDC5, RIN3, IRS2, SEC63, PPP3CB, SETD1B, IDS, SPEN, SEC16A,
PLAGL1, GATA4, PACS1, FAM156A, SLC36A1, CRIPAK, ZFAND3, ARHGAP1, NFIX, DENND1A, GRIN2D, ANKH, MEF2D, CRY2, SRRM2, ZMIZ1, TEAD3, CYTH3, TFE3, MYADM, OSMR, ARID1A, C2CD2L, C22orf46P, PRDM2,
ERC1, ANXA11, UPF3A, GLIS3, SP2, SLCO3A1, DVL3, VDR, GLI2, SERPING1, PHF12, UMAD1, MECP2, ZHX3, CREBBP, CDC42EP4, SDC3, SNAP29, EHBP1, MT-ND1, STK39, RBPMS, ZCWPW1, GABBR1, UBAP1,
SYNJ1, TTPAL, AC234582.1, PLBD2, FLT3LG, MAST2, AKIRIN1, GATA6, SH3PXD2A, EDNRA, TMEM127, COL1A1, ENO3, MAPRE3, TMEM198, PIM1, KREMEN1, HDHD2, SLC6A9, KCNAB2, SORBS3, COL4A4, PPARD, TAB3, PHF1,
FNBP4, TNS1, PATL1, SLC9A8, TRERF1, PHTF2, DCUN1D2, AEBP1, PRKCD, E2F3, SSC5D, TSKU, PRDM8, PIP4P2, CPSF7, SSH1, NDEL1, ALPK2, SESN2, NKX3-2, CEBPB, FOXJ3, CEBPD, TNRC18, FHIP1B,
DSP, SF1, BTG3, HERPUD1, BAHCC1, SMAP2, KDM6B, SRPRA, MBTPS2, CREB3L1, STXBP1, ZFPM2, IQSEC1, AKT2, SLC10A3, TIMP2, CHRD, SLC7A5, TOM1L2, MRAS, RP11-96C23.11, SETD1A, STAM, CACNG7, ZKSCAN7,
FAM13B, MICAL2, PRIMA1, ITM2C, POM121, ZNF274, SOBP, RAB3IL1, MIDN, PTPRH, RTL5, BET1L, PTK2B, CSF1, AC245100.1, SPPL3, MMP19, TJAP1, PTPN21, ADAMTSL4, GOT1, EMILIN2, NCOR2, STAC3, PER3,
PRR3, PALLD, PKNOX2, NUS1, BACE1, ZBTB4, ZFPM1, TSHZ3, TSPYL2, RUSC2, EGFR, C13orf42, PPIEL, ESPNL, C1R, CELF6, CAMTA2, CTH, RIMOC1, FAM168A, LMLN, ATXN2, ASNS, GCH1, ZCCHC24,
FRMPD3, NDRG1, TNXB, RUNX2, NTF4, PRCD, INAFM1, SPEG, ECHDC2, COLGALT2, BCL6, VAMP1, NT5C2, SLC1A5, HIVEP2, RP11-133N21.7, TESK1, RAB7A, ATF5, PMM1, ADM2, EIF1B, ZNF585A, ABTB2, NXPH4,
ATXN7L1, KAT6B, AP3S2, EIF1, TCF7L1, DNAJB2, QNG1, CH17-5A7.1, CYS1, CYB5D1, PTGDS, PPDPF, YAP1, RP11-5N11.1, EP400, FGF1, MN1, FBLN5, CITED2, ZNF655, TBX19, SIDT2, ALDH1L2, TRIM4, CDK18
